Gene set: Acquired hemophilia
Species: Homo sapiens
Database: Enrichr library Rare Diseases GeneRIF Gene Lists
Set type: genes associated with a disease
Resource: https://www.ncbi.nlm.nih.gov/gene/about-generif

Genes (26):
ABCB1 ADAMTS13 CCL5 CCR2 CCR5 CD209 CTLA4 CX3CR1 CXCL12 F13B F5 F7 F8 F9 HLA-A HLA-B HLA-C HLA-DQB1 HLA-DRB1 IL10 IL4 JAK2 LPA TFPI VWF
ZAP70
